GO term: negative regulation of elastin catabolic process
Species: Macaca mulatta
Database: Gene Ontology annotations
Description: Any process that decreases the rate, frequency or extent of elastin catabolism, the chemical reactions and pathways resulting in the breakdown of elastin.
Identifier: GO:0060311
Synonyms: down-regulation of elastin catabolic process; negative regulation of elastin breakdown; negative regulation of elastin catabolism; negative regulation of elastin degradation
Parent terms: is a negative regulation of protein catabolic process; is a regulation of elastin catabolic process; is a negative regulation of glycoprotein metabolic process
Regulates: negatively regulates elastin catabolic process
Aspect: biological process
Evidence codes: IEA electronic annotation

Genes annotated directly (1):
- CST3 (cystatin C): involved in, IEA
